Transcription factor: KLF9 (KLF transcription factor 9)
Species: Homo sapiens
Database: ChEA3 tissue library, urinary
Content: genes co-expressed with the factor in samples of this tissue

Co-expressed genes (300):
CPEB4, HMGCL, ACOT12, ACADL, SLC27A2, THRA, TNS1, TIMP3, HLF, AHCYL2, CPEB3, GPR137B, USP2, FOLH1, SLC4A4, ENPP5, PTER, ALDH8A1, MAF, ZBTB16, ITPR1, TEF, PHYHIPL, CHPT1, MMUT,
CASR, GRAMD1B, GALNT18, CDC37L1, IQSEC2, IDH2, GPHN, PES1P2, CDADC1, ENPP2, OGDH, TFAP2B, GSTA7P, GK, NTRK1, SMARCA2, KCNK10, TTBK1, PDK2, ADCY9, RGL1, PDK4, AQP4, A1CF, TMIE,
CBX7, CRY2, SEPTIN4, MXI1, ADHFE1, GGT3P, SOSTDC1, TLN2, RP11-85G20.2, GAS2, RP11-216M21.9, HERPUD1, HLA-F, VIL1, GGTLC2, KLHL32, TOMM20P2, CHCHD3P3, KB-1205A7.1, VDAC1P10, UBE2NL, HSD17B8, AC079305.5, AHCYP7, AC099535.4,
RP11-482L11.1, VDAC1P2, RP11-434I12.5, VWA8P1, RP11-286H14.4, RP11-549B18.3, PAICSP2, RP1-136J15.5, RP11-265B8.5, VTI1BP1, XXBAC-B444P24.10, SNAP23P1, MDH1, BAIAP2L2, SUCLA2P3, SLC25A5P8, PEBP1P2, ALDH7A1P3, UBBP4, COPS5P1, SUCLG2P2, TMEM252, RP11-451J24.1, PGAM1P2, RP11-123M21.2,
CTD-2533K21.1, RP4-800M22.1, RP11-438O11.1, PICALM, DHX9P1, RP11-126D17.1, GLDCP1, RPL36AP21, BTF3L4P3, RP11-524L6.2, RP11-585F1.8, ENTR1P2, CLUHP6, C1DP2, ATP6V1E1P1, ATP5F1BP1, CTD-2122P11.1, HSPD1P8, EEF1DP5, CYCSP42, RPL17P51, FTH1P2, RPS4XP3, MRPL2P1, RP11-680L20.1,
NDUFAF4P1, CHCHD3P1, RPLP1P11, RP11-369G6.2, RAB1C, RP11-471G13.2, IGIP, ST13P18, RPL35P5, DPH3P1, RP11-92C4.4, RPS17P2, RP11-467L13.4, GOT2P2, RP11-42O15.2, RP11-746M1.8, CYCSP48, RPL29P24, AC114755.4, PGK1P2, RPL17P20, ABCF2P1, HSPA1L, RPS7P11, PSMC1P8,
RP11-804H8.5, AC026271.5, DNAJC19P9, AC009502.1, EIF3LP2, RP11-386M24.4, RP11-672L10.5, RP11-6F2.3, RP11-305L7.5, FTH1P5, RP6-29D12.3, RP4-791C19.1, TECRP2, TTC4P1, RP11-166J22.1, CLTRN, WNK4, ARL6IP1P1, RP1-146I3.1, RP11-396C23.3, GAPDHP65, AC108039.1, IMMTP1, STAT5A, NPM1P8,
RP11-343B5.1, HNRNPA1P46, RPS7P6, CTD-2538A21.1, RP11-481K9.4, AC111200.7, CTD-2102P23.1, RP4-775C13.1, RP11-329A14.2, COX6CP16, RP13-75G22.1, RP11-480I12.2, RP11-252I13.1, BTF3P9, RP11-129H15.4, HSPA8P14, SLC5A11, ASS1P5, SEPHS2P1, FCF1P4, RP11-51O6.1, SULT1D1P, MTRNR2L13, AC000077.2, RP11-214N15.5,
TUBB4BP7, RP11-543B16.2, RPL5P29, RP11-490K7.1, RP11-347H15.2, AC105402.3, NUCKS1P1, EEF1B2P2, CTB-85P21.1, ATP5F1AP7, EIF3LP3, RPS15AP9, RP11-229A12.2, RP3-510O8.3, RBM8B, EEF1A1P27, RP11-106D4.3, RP11-967K21.2, RPL30P14, RP5-837J1.1, RP11-147K6.2, RP6-218J18.2, AC068137.13, RP11-204K16.1, PKP4,
RP3-514P16.1, RP13-347D8.1, TEK, HMGB1P12, RIOK3P1, AC005534.6, EIF5P1, NDUFB9P2, AFG3L2P1, RP5-1041C10.3, UBBP3, RP11-438L7.3, RP11-76H14.5, COX6CP10, GAPDHP44, PTGES3P1, RP11-829H16.2, ELL2P1, RP11-313E4.1, RP11-267D19.2, AC092573.2, ALDOAP2, VDAC1P11, PTBP1P, RP11-355K23B.1,
AC079753.5, BRD7P5, RP11-795H16.2, RP11-389O22.4, CTD-2200P10.1, AC006116.22, RPL7AP66, SLC25A5P5, RPL34P33, RP11-759L5.2, AC017079.3, RPS23P7, RPSAP28, RP11-555H23.1, CTD-2061E19.1, UBBP1, RP11-367O10.1, EIF2S2P3, RP11-161H23.10, RP11-58A17.2, COP1P1, RP11-359B20.1, LGMNP1, RP5-836E8.1, TARDBPP1,
RP11-344L21.1, GAPDHP51, COX5BP1, RANP4, FAM107A, USP8P1, ZHX3, CCT5P2, HMGN2P22, CTD-2643K12.1, RP11-411B10.5, RP3-467N11.2, ABHD17AP4, AC013470.6, RP3-507I15.1, RP11-215P8.1, RP11-385M4.2, CTC-471J1.10, THAP12P6, CTC-308K20.4, HNRNPA1P18, AHCYP5, PDIA3P1, RPL7AP38, RP4-580O19.2
